# Myofibroblast, Testis

Organism: Homo sapiens
Source: CellMarker 2.0
Tissue: Testis
Condition: normal

Marker genes (2):
- ACTA2 (actin alpha 2, smooth muscle): experiment (PMID 31928944, 31978344)
- MYH11 (myosin heavy chain 11): experiment (PMID 31928944, 31978344)

Cell Ontology: CL:0000186
Papers: The Dynamic Transcriptional Cell Atlas of Testis Development during Human Puberty. Cell stem cell 2020 (PMID 31928944) | Widespread transcriptional scanning in the testis modulates gene evolution rates. Cell 2020 (PMID 31978344)
